# abnormal taste perception

Organism: Drosophila melanogaster
Source: FlyBase phenotype annotations (phenotypic class, or the anatomical structure affected)
Aspect: phenotypic class

Phenotype that is any abnormality in sensory perception of taste (GO:0050909). 'sensory perception of taste' is defined as: 'The series of events required for an organism to receive a gustatory stimulus, convert it to a molecular signal, and recognize and characterize the signal. Gustation involves the direct detection of chemical composition, usually through contact with chemoreceptor cells. This is a neurological process.'

Genes whose perturbation gives this phenotype (49):
- eag (ether a go-go): eag<4PM> PMID:16135747
- Gr93a (Gustatory receptor 93a): Gr93a<3> (adult stage) PMID:26524963
- gustM (gustatory-defective M): gustM<AFA>
- Gr22f (Gustatory receptor 22f): Gr22f<1> (adult stage) PMID:29133786
- Gtd (Glucose tasting-defective): Gtd<1> (adult stage, dominant, partially) PMID:2034219
- trpl (transient receptor potential-like): trpl<MB03075> (adult stage) PMID:24013593; trpl<302> (adult stage) PMID:24013593
- Poxn (Pox neuro): Poxn<70> PMID:34911758; Poxn<ΔM22-B5> PMID:19541615
- norpA (no receptor potential A): norpA<P24> (recessive) PMID:20404155; norpA<P54> (recessive) PMID:20404155
- Gr98b (Gustatory receptor 98b): Gr98b<1> PMID:26568264
- Gr64a (Gustatory receptor 64a): Gr64a<1> PMID:24474785; Gr64a<GAL4> (adult stage) PMID:25984594
- Gr47a (Gustatory receptor 47a): Gr47a<1> PMID:26187906
- shakB (shaking B): shakB<3> PMID:1905747; shakB<2> PMID:1905747
- Galphao (G protein alpha subunit o): Gαo<EP2154> PMID:20940344; Gαo<NP3200> (dominant) PMID:20940344
- Gyc89Db (Guanylyl cyclase at 89Db): Gyc89Db<MB03197> PMID:21350862
- Ir76b (Ionotropic receptor 76b): Ir76b<2> (adult stage) PMID:28099851
- OtopLa (Otopetrin-like a): OtopLa<1> PMID:34140480; OtopLa<lexA1> PMID:34911758
- Gr64f (Gustatory receptor 64f): Gr64f<MB12243> PMID:24474785
- gustD (gustatory-defective D): gustD<x6> (adult stage, dominant, partially) PMID:2034219; gustD<x3> (adult stage, dominant, partially) PMID:2034219
- gustA (gustatory-defective A): gustA<x1> PMID:6787393
- dpr1 (defective proboscis extension response 1): dpr1<1> (recessive) PMID:11978823
- CheB42a (Chemosensory protein B 42a): CheB42a<Δ5-68> PMID:16753571
- GustS: GustS<1>
- Gr59c (Gustatory receptor 59c): Gr59c<1> (adult stage) PMID:29133786
- Mvl (Malvolio): Mvl<97f> PMID:10377272; Mvl<97f> PMID:9390942
- Gyc89Da (Guanylyl cyclase at 89Da): Gyc89Da<e01821> PMID:21350862
- Gr64e (Gustatory receptor 64e): Gr64e<MB03533> PMID:24474785
- rut (rutabaga): Adcy1<rut-2080> PMID:16135747; Adcy1<rut-1> PMID:16135747
- sd (scalloped): sd<ETX4> (recessive)
- Gr39b (Gustatory receptor 39b): Gr39b<1> (adult stage) PMID:29133786
- Gr33a (Gustatory receptor 33a): Gr33a<1> (adult stage) PMID:26524963; Gr33a<GAL4> (adult stage) PMID:26524963; Gr33a<1> (adult stage) PMID:29133786; 2 more
- gusA (gustatory A): gusA<Q1> (cold sensitive) PMID:106397
- pain (painless): pain<GAL4> PMID:16647259; pain<EP2621> PMID:16647259; pain<EP2451> PMID:16647259
- ppk28 (pickpocket 28): ppk28<Δ> PMID:20364123
- Gr32a (Gustatory receptor 32a): Gr32a<KO> PMID:26187906; Gr32a<KO> (adult stage) PMID:29133786
- Ir7a (Ionotropic receptor 7a): Ir7a<1> (adult stage) PMID:30726729
- Sh (Shaker): Sh<25> PMID:1905747; Sh<8> PMID:1905747; Sh<5> (recessive) PMID:1905747; 2 more
- pros (prospero): pros<V1> (dominant) PMID:10777805; pros<V1> (recessive) PMID:10777805; pros<V24> (larval stage) PMID:12605454; 4 more
- Gr22e (Gustatory receptor 22e): Gr22e<LL05566> (adult stage) PMID:29133786
- Ggamma1 (G protein gamma subunit 1): Gγ1<NP1535> (recessive) PMID:16121192
- GustR (Gustatory R): GustR<1> (dominant)
- fuss (fussel): fuss<MI13731> (recessive) PMID:30730884; fuss<delDS> PMID:30730884
- Gr5a (Gustatory receptor 5a): Gr5a<ΔEP19> PMID:11704765; Gr5a<ΔEP19> PMID:11566105; Gr5a<ΔEP19> PMID:16763022; 14 more
- gustC (gustatory-defective C): gustC<x2> (adult stage) PMID:2034219; gustC<unspecified> (recessive)
- TrpA1 (Transient receptor potential cation channel A1): TrpA1<-AB-G4> (recessive) PMID:20404155; TrpA1<1> (recessive) PMID:20844118; TrpA1<1> (recessive) PMID:20404155; 1 more
- mas (masquerade): mas<154> PMID:8817456; mas<xs76> PMID:8817456; mas<x124> PMID:8817456; 1 more
- Gr61a (Gustatory receptor 61a): Gr61a<1> PMID:24474785
- gustE (gustatory-defective E): gustE<v86> (recessive)
- gustB (gustatory-defective B): gustB<x7> (adult stage, recessive) PMID:2034219; gustB<x7> (adult stage, recessive) PMID:3670396; gustB<x5> (adult stage, recessive) PMID:2034219; 3 more
- gusE (gustatory E): gusE<N1> (cold sensitive) PMID:118893

Identifier: FBcv:0000405
Synonyms: gustation defective; taste defective; taste perception defective
Parent terms: is a abnormal sensory perception
